# FOXS1 (forkhead box S1)

Organism: Homo sapiens
Source: ChEA3 tissue library, retina
Content: genes co-expressed with the factor in samples of this tissue

Co-expressed genes (300):
TRAM2, PSMD4P1, SYNC, DYSF, TPM1, LPCAT2, ADAMTS12, MMP2, ADAM12, SPOCK1, PLPP4, RHOJ, PRSS23, PDLIM7, MYOF, ALG1L6P, THBS1, GLIS1, ACTN4, CCDC9B, KRT86, DCBLD1, MYH9, PRR16, VCL,
NDST1, ITGB5, FBN1, RUNX2, CCDC80, SUSD5, EHD2, GJD3, GDF6, MEGF6, FAM114A1, CCDC190, NGF, TGFB1I1, FN1, ITGB1, CHST3, ALCAM, CALHM2, KCNK2, PLK2, CCN1, SPEG, NAV1, KRT81,
CCBE1, HTATSF1P2, KANK2, FAM20C, DLG1, TRIOBP, RP11-100G15.7, ERCC6, CTXN1, MSRB3, CAPN2, PAPSS2, AXL, NR2F2, SMAD7, HTR1D, GALNT2, LAMC1, SIX1, NEXN, SH3RF1, FHL3, PXDN, RPS6KA2, ITGA5,
AC234582.2, IGFBP7, CMKLR2, KLHL5, HEXIM1, RARG, GAS6, RP11-550F7.1, TLN1, CSF1, CH507-42P11.8, PCDHGA11, MYO18A, SSH1, CHRDL1, CYP2F2P, SLC29A1, ARTN, FAM86DP, VCAN, STEAP3, FAP, PAWR, TP53, RSU1,
TRIM8, RP11-101E5.7, CAV1, TPM4, OPN3, TAX1BP3, PML, GBP1, RP11-989E6.13, SHOX2, ASAP2, MTX1LP, GOLGA8G, SFRP1, ATOH8, UCN2, LOXL2, KCNIP3, ABC13-48559800H2.1, SELPLG, KCTD4, PPP1R9B, NRP1, HSF2BP, DOK1,
PHLDB1, BAG3, CGB8, BANK1, TMEM255B, NR2F1, RP11-761N21.2, CSPG4, SIM2, IQCJ-SCHIP1, MEMO1P1, FLNA, CDC42EP3, PDCD1LG2, GNG12, PCED1B, ZYX, MYLK, TAGLN2, WNT5B, SLC9A7P1, IFNWP19, GALNT16, EXT1, ATP8B1,
CBR3, BAX, GLIPR1, NHSL3, VEGFC, TMEM256-PLSCR3, FTH1P15, IFNA1, SEC24D, ACTN1, UGDH, FRMD6, TPM2, BNC2, RGS4, SPOCD1, ELK3, LMNA, SH3BP4, SYNJ2, ITGA3, LRP12, EMP3, FOXC2, HPCAL1,
TUFT1, ETHE1, AC234582.1, INHBA, DLX5, CAVIN1, HSPB1P1, LOX, P2RX6P, P2RX6, TGFB2, LMO7, ARHGAP18, RP11-77K12.1, ATP10D, NKX3-2, PKD2, FOXE1, ADAMTSL1, GATA6, HACD2, DENND10P1, ZNF703, STC2, FKBP9,
CKS1BP3, TMOD3, FHOD1, PARVA, DAMA-236L13.20, TM4SF1, PDLIM1P4, FOXD1, CBLN3, OLFML2A, RHBDF1, RP11-101E3.5, DCBLD2, CITED2, MYL9, ZNF575, FHIP2A, PYROXD2, DSTN, MMP14, PLOD2, GGN, ZMAT3, STK17B, LOC440461,
PDGFC, VEPH1, FSTL1, RP11-420L9.2, TOR4A, DAB2, MAP7D1, BMP1, TMEM171, FHL2, MAMSTR, EVC, CGB7, FLOT1, CTD-2583A14.9, ALDH1B1, LRP1, S100A16, PMS2P10, MTMR11, B3GNT9, FBXO32, RRAS, CSPG4P13, ERLIN1,
HEG1, FRMD4A, PPP1R13L, GCNT1, ANXA2, FZD2, ENTPD7, RP11-261C10.7, SRSF9P1, ZCCHC24, ACTB, CLCF1, MSMP, ANKRD1, SH2D4A, SH3RF2, AHR, ADRA1B, CTB-60B18.15, SNRPEP4, TLR4, CCR7, TK2, EDEM1, MYLK2,
AMIGO2, WDR1, TNS3, LAMP1, LIMS1, NEK7, ZMIZ1, IFNA8, CREB3L1, KCNMA1, G6PD, TICAM2, ID3, CRIM1, SLC26A4, VIM, ATP2B4, MXRA8, NT5C1B, RP11-564P9.1, TAGLN, SDC3, MLPH, MRC2, RP11-350J20.9
